Gene list: SNU1105
Species: Homo sapiens
Database: Harmonizome dataset CCLE Cell Line Gene Mutation Profiles
Description: cell line derived from central_nervous_system (Cancer Cell Line Encyclopedia)
Set type: cell line
Association: gene-cell line associations by mutation of gene in cell line
Measurement: gene mutation by hybrid capture sequencing

Genes (84):
- CAMKV (CaM kinase like vesicle associated)
- NR1H2 (nuclear receptor subfamily 1 group H member 2)
- TAL2 (TAL bHLH transcription factor 2)
- ITGB4 (integrin subunit beta 4)
- IGF1R (insulin like growth factor 1 receptor)
- KAT6B (lysine acetyltransferase 6B)
- CACNB2 (calcium voltage-gated channel auxiliary subunit beta 2)
- EDN1 (endothelin 1)
- MYCL (MYCL proto-oncogene, bHLH transcription factor)
- SMAD4 (SMAD family member 4)
- MLLT3 (MLLT3 super elongation complex subunit)
- ILK (integrin linked kinase)
- SEPTIN3 (septin 3)
- FRK (fyn related Src family tyrosine kinase)
- MTMR11 (myotubularin related protein 11)
- GRIA3 (glutamate ionotropic receptor AMPA type subunit 3)
- ALS2 (alsin Rho guanine nucleotide exchange factor ALS2)
- AKAP9 (A-kinase anchoring protein 9)
- PDE4DIP (phosphodiesterase 4D interacting protein)
- TMEM123 (transmembrane protein 123)
- FLI1 (Fli-1 proto-oncogene, ETS transcription factor)
- MCM3AP (minichromosome maintenance complex component 3 associated protein)
- PAX3 (paired box 3)
- TRPS1 (transcriptional repressor GATA binding 1)
- ALPK1 (alpha kinase 1)
- ADAM28 (ADAM metallopeptidase domain 28)
- EPHA6 (EPH receptor A6)
- FGFR3 (fibroblast growth factor receptor 3)
- EXT2 (exostosin glycosyltransferase 2)
- RPS6KA5 (ribosomal protein S6 kinase A5)
- ROR2 (ROR family WNT receptor 2)
- PDK4 (pyruvate dehydrogenase kinase 4)
- ZNF217 (zinc finger protein 217)
- HNF1A (HNF1 homeobox A)
- VEGFC (vascular endothelial growth factor C)
- TAB1 (TGF-beta activated kinase 1 (MAP3K7) binding protein 1)
- DDR2 (discoidin domain receptor tyrosine kinase 2)
- TRIM33 (tripartite motif containing 33)
- CAMKK1 (calcium/calmodulin dependent protein kinase kinase 1)
- CHIC2 (cysteine rich hydrophobic domain 2)
- FN1 (fibronectin 1)
- CLTCL1 (clathrin heavy chain like 1)
- BMP2K (BMP2 inducible kinase)
- MAP3K1 (mitogen-activated protein kinase kinase kinase 1)
- NPRL2 (NPR2 like, GATOR1 complex subunit)
- AAK1 (AP2 associated kinase 1)
- NCAM1 (neural cell adhesion molecule 1)
- TTBK1 (tau tubulin kinase 1)
- PIK3C2G (phosphatidylinositol-4-phosphate 3-kinase catalytic subunit type 2 gamma)
- MYLK (myosin light chain kinase)
- EPS15 (epidermal growth factor receptor pathway substrate 15)
- CNTN6 (contactin 6)
- TTN (titin)
- TESK1 (testis associated actin remodelling kinase 1)
- DST (dystonin)
- TP63 (tumor protein p63)
- STK31 (serine/threonine kinase 31)
- GUCY2C (guanylate cyclase 2C)
- DYRK1A (dual specificity tyrosine phosphorylation regulated kinase 1A)
- ATP8B1 (ATPase phospholipid transporting 8B1)
- MAP3K6 (mitogen-activated protein kinase kinase kinase 6)
- EGFR (epidermal growth factor receptor)
- HOXD10 (homeobox D10)
- EGF (epidermal growth factor)
- AURKC (aurora kinase C)
- CREB3L2 (cAMP responsive element binding protein 3 like 2)
- NUP214 (nucleoporin 214)
- AKAP12 (A-kinase anchoring protein 12)
- TOX3 (TOX high mobility group box family member 3)
- JAK1 (Janus kinase 1)
- PDGFRA (platelet derived growth factor receptor alpha)
- ADGRG4 (adhesion G protein-coupled receptor G4)
- DNAH8 (dynein axonemal heavy chain 8)
- MAF (MAF bZIP transcription factor)
- CDK5 (cyclin dependent kinase 5)
- MAP2K1 (mitogen-activated protein kinase kinase 1)
- MAP3K14 (mitogen-activated protein kinase kinase kinase 14)
- RECQL4 (RecQ like helicase 4)
- TP53 (tumor protein p53)
- NOTCH2 (notch receptor 2)
- ITPR2 (inositol 1,4,5-trisphosphate receptor type 2)
- NFIA (nuclear factor I A)
- CTBP2 (C-terminal binding protein 2)
- ACVRL1 (activin A receptor like type 1)
